Organism: Mus musculus
Source: Gene Ontology annotations
Aspect: cellular component
Evidence codes: IEA electronic annotation; ISO sequence orthology

Genes annotated directly (8):
- Cplx2 (complexin 2): part of, ISO; IEA
- Stxbp1 (syntaxin binding protein 1): part of, ISO
- Synpo2 (synaptopodin 2): part of, ISO
- Syt1 (synaptotagmin I): part of, ISO; IEA
- Vipas39 (VPS33B interacting protein, apical-basolateral polarity regulator, spe-39 homolog): part of, IEA; ISO
- Vps11 (VPS11, CORVET/HOPS core subunit): part of, IEA
- Vps16 (VSP16 CORVET/HOPS core subunit): part of, IEA
- Vps33b (vacuolar protein sorting 33B): part of, IEA; ISO

Further genes annotated to more specific terms (64):
Eipr1, Hook2, Trappc6b, Exoc4, Myrip, Cog4, Trappc8, Cog6, Hook3, Trappc13, Cog7, Trappc5, Trappc1, Cdc42, Tnfaip2, Washc1, Cog5, Tgfbrap1, Rint1, Septin2, Trappc12, Vps18, Rab10, Cog8, Sh3bp1,
Vps8, Trappc2l, Nbas, Vps53, Trappc10, Trappc11, Trappc14, Trappc6a, Exoc1, Aktip, Grip1, Cog2, Trappc3l, Vps51, Exoc6, Vps54, Exoc8, Cog3, Exoc7, Trappc9, Tmem115, Trappc4, Vps33a, Cog1, Trappc3,
Exoc6b, Exoc3l4, Trappc2, Exoc3l2, Vps52, Vps39, Stx17, Exoc5, Exoc2, Zw10, Hook1, Exoc3l, Vps41, Exoc3

GO term: vesicle tethering complex
Any protein complex that plays a role in vesicle tethering.
Identifier: GO:0099023
Parent terms: is a protein-containing complex
Child terms with annotated genes: exocyst (19); GARP complex (5); COG complex (10); TRAPP complex (16); HOPS complex (12); CORVET complex (7); Dsl1/NZR complex (3)
